# positive regulation of chromosome organization

Organism: Homo sapiens
Source: Gene Ontology annotations
Aspect: biological process
Evidence codes: IEA electronic annotation; IMP mutant phenotype; ISS sequence or structural similarity

Any process that activates or increases the frequency, rate or extent of chromosome organization.

Genes annotated directly (2):
- LIG4 (DNA ligase 4): involved in, IMP PMID:23275564
- SHCBP1L (SHC binding and spindle associated 1 like): involved in, ISS; IEA

Further genes annotated to more specific terms (95):
- ACD (ACD shelterin complex subunit and telomerase recruitment factor)
- ACTL6A (actin like 6A)
- ACTR8 (actin related protein 8)
- ATM (ATM serine/threonine kinase)
- ATR (ATR checkpoint kinase)
- ATRX (ATRX chromatin remodeler)
- AURKB (aurora kinase B)
- BUB1 (BUB1 mitotic checkpoint serine/threonine kinase)
- C11orf98 (chromosome 11 open reading frame 98)
- CCT2 (chaperonin containing TCP1 subunit 2)
- CCT3 (chaperonin containing TCP1 subunit 3)
- CCT4 (chaperonin containing TCP1 subunit 4)
- CCT5 (chaperonin containing TCP1 subunit 5)
- CCT6A (chaperonin containing TCP1 subunit 6A)
- CCT7 (chaperonin containing TCP1 subunit 7)
- CCT8 (chaperonin containing TCP1 subunit 8)
- CDK1 (cyclin dependent kinase 1)
- CDK2 (cyclin dependent kinase 2)
- CTNNB1 (catenin beta 1)
- DDX11 (DEAD/H-box helicase 11)
- DHX36 (DEAH-box helicase 36)
- DKC1 (dyskerin pseudouridine synthase 1)
- ERCC1 (ERCC excision repair 1, endonuclease non-catalytic subunit)
- FBXO4 (F-box protein 4)
- FEN1 (flap structure-specific endonuclease 1)
- GNL3 (G protein nucleolar 3)
- HNRNPA1 (heterogeneous nuclear ribonucleoprotein A1)
- HNRNPA2B1 (heterogeneous nuclear ribonucleoprotein A2/B1)
- HNRNPD (heterogeneous nuclear ribonucleoprotein D)
- HSP90AA1 (heat shock protein 90 alpha family class A member 1)
- INO80 (INO80 complex ATPase subunit)
- INO80C (INO80 complex subunit C)
- INO80D (INO80 complex subunit D)
- KAT5 (lysine acetyltransferase 5)
- KLF4 (KLF transcription factor 4)
- MACROH2A1 (macroH2A.1 histone)
- MAD1L1 (mitotic arrest deficient 1 like 1)
- MAD2L1BP (MAD2L1 binding protein)
- MAP2K7 (mitogen-activated protein kinase kinase 7)
- MAP3K4 (mitogen-activated protein kinase kinase kinase 4)
- MAPK1 (mitogen-activated protein kinase 1)
- MAPK15 (mitogen-activated protein kinase 15)
- MAPK3 (mitogen-activated protein kinase 3)
- MAPKAPK5 (MAPK activated protein kinase 5)
- MRE11 (MRE11 double strand break repair nuclease)
- MYC (MYC proto-oncogene, bHLH transcription factor)
- NABP2 (nucleic acid binding protein 2)
- NAF1 (nuclear assembly factor 1 ribonucleoprotein)
- NBN (nibrin)
- NCAPD2 (non-SMC condensin I complex subunit D2)
- NCAPG (non-SMC condensin I complex subunit G)
- NCAPH (non-SMC condensin I complex subunit H)
- NEK2 (NIMA related kinase 2)
- NEK7 (NIMA related kinase 7)
- NFRKB (nuclear factor related to kappaB binding protein)
- NSMCE2 (NSE2 SUMO ligase component of SMC5/6 complex)
- NUMA1 (nuclear mitotic apparatus protein 1)
- NVL (nuclear VCP like)
- PARN (poly(A)-specific ribonuclease)
- PKIB (cAMP-dependent protein kinase inhibitor beta)
- PML (PML nuclear body scaffold)
- PNKP (polynucleotide kinase 3'-phosphatase)
- POT1 (protection of telomeres 1)
- PPP1R10 (protein phosphatase 1 regulatory subunit 10)
- PRAP1 (proline rich acidic protein 1)
- PRKCQ (protein kinase C theta)
- PTGES3 (prostaglandin E synthase 3)
- RAD21 (RAD21 cohesin complex component)
- RAD50 (RAD50 double strand break repair protein)
- REDIC1 (regulator of DNA class I crossover intermediates 1)
- RTEL1 (regulator of telomere elongation helicase 1)
- RUVBL1 (RuvB like AAA ATPase 1)
- RUVBL2 (RuvB like AAA ATPase 2)
- SIRT6 (sirtuin 6)
- SKA1 (spindle and kinetochore associated complex subunit 1)
- SKA3 (spindle and kinetochore associated complex subunit 3)
- SLF1 (SMC5/6 complex localization factor 1)
- SLF2 (SMC5/6 complex localization factor 2)
- SLX1A (structure-specific endonuclease subunit SLX1A)
- SLX4 (SLX4 structure-specific endonuclease subunit)
- SMC2 (structural maintenance of chromosomes 2)
- SMC4 (structural maintenance of chromosomes 4)
- SMC5 (structural maintenance of chromosomes 5)
- TAL1 (TAL bHLH transcription factor 1, erythroid differentiation factor)
- TCP1 (t-complex 1)
- TERF1 (telomeric repeat binding factor 1)
- TERF2 (telomeric repeat binding factor 2)
- TERF2IP (TERF2 interacting protein)
- TFPT (TCF3 fusion partner)
- TINF2 (TERF1 interacting nuclear factor 2)
- TNKS (tankyrase)
- TNKS2 (tankyrase 2)
- TPR (translocated promoter region, nuclear basket protein)
- WRAP53 (WD repeat containing antisense to TP53)
- YY1 (YY1 transcription factor)

Identifier: GO:2001252
Synonyms: positive regulation of chromosome organisation
Parent terms: is a positive regulation of organelle organization; is a regulation of chromosome organization
Regulates: positively regulates chromosome organization
Child terms with annotated genes: positive regulation of telomere maintenance (68); positive regulation of sister chromatid cohesion (10); positive regulation of mitotic sister chromatid segregation (9); positive regulation of synaptonemal complex assembly (1); positive regulation of chromatin organization (3); positive regulation of chromosome condensation (5)
